phosphatidylinositol-3-phosphate biosynthetic process
Homo sapiens, Harmonizome dataset GO Biological Process Annotations 2023

The chemical reactions and pathways resulting in the formation of phosphatidylinositol-3-phosphate, a phosphatidylinositol monophosphate carrying the phosphate group at the 3-position. (Gene Ontology, GO_0036092)

Link: http://amigo.geneontology.org/amigo/term/GO_0036092
Set type: biological process
Association: gene-biological process associations from curated gene annotations
Measurement: association by literature curation

Genes (12):
ATG14, BECN1, PIK3C2A, PIK3C2B, PIK3C2G, PIK3C3, PIK3CA, PIK3CB, PIK3CD, PIK3CG, PIK3R4, UVRAG
